# losartan

Organism: Homo sapiens
Source: DSigDB
Evidence: text mining of abstracts

Genes named with it (101):
- ABCA1 (ATP binding cassette subfamily A member 1): PMID 22522482, 22081704, 21811066, 21937042, 23583400, 22659808
- ACE (angiotensin I converting enzyme): PMID 21430557, 21831028, 23227581, 23106890, 21516765, 21175344
- ACE2 (angiotensin converting enzyme 2): PMID 22460555, 22460555, 23967142, 20178811, 20357030, 21252069
- ACKR5 (atypical chemokine receptor 5): PMID 21868333, 21868333, 21109230, 20182412, 21909126, 21955862
- ADCY8 (adenylate cyclase 8): PMID 23661707, 22739536, 22189944, 21712088, 23509080
- AGT (angiotensinogen): PMID 20228119, 20122904, 20497092, 19793103, 20308921, 21093554
- AGTR1 (angiotensin II receptor type 1): PMID 22925777, 24337406, 21175344, 21388925, 24101294, 25023539
- AGTR2 (angiotensin II receptor type 2): PMID 22187571, 21056071, 23946289, 22645419, 24200932, 23603931
- ALB (albumin): PMID 21358415, 22054782, 22041345, 22399096, 23377814, 23946289
- ANG (angiogenin): PMID 21521778, 23714076, 20861280, 24163080, 20173042, 22160544
- APP (amyloid beta precursor protein): PMID 21297982, 21704122, 21704122, 24807206, 20370487
- AQP2 (aquaporin 2): PMID 22739536, 22739536, 21325494, 21325494, 21325494, 20576679
- ATP8A2 (ATPase phospholipid transporting 8A2): PMID 20145991, 21445527, 23454281, 22684654, 21078391, 21636565
- AURKB (aurora kinase B): PMID 21339476, 22005041, 21609620, 24622263, 22714800, 24471429
- AWAT2 (acyl-CoA wax alcohol acyltransferase 2): PMID 21911808, 22182843, 21858106, 21729992, 22319452, 22853187
- BBS9 (Bardet-Biedl syndrome 9): PMID 24681823, 23781473, 20582208, 24523743, 20582199
- BCL2 (BCL2 apoptosis regulator): PMID 20051910, 23783021, 20151116, 22648547, 22116819, 22000973
- BEST1 (bestrophin 1): PMID 21535912, 21831028, 23252361, 21175344, 22381711, 23735629
- CASP3 (caspase 3): PMID 20135646, 22874619, 20151116, 24122090, 22648547, 22116819
- CAV3 (caveolin 3): PMID 20016382, 22918531, 21978755, 21982880, 23585396, 23585396
- CBL (Cbl proto-oncogene): PMID 19118910, 20951209, 20951209, 21532159, 21679694, 21143167
- CCN2 (cellular communication network factor 2): PMID 22135152, 23841477, 21784839, 21784839, 22312703, 22911790
- CDT1 (chromatin licensing and DNA replication factor 1): PMID 22489638, 22489638, 21666702, 24692718, 20636879, 21170698
- CPB1 (carboxypeptidase B1): PMID 21407130, 21407130, 23221601, 23221601, 21974877
- CSF2RA (colony stimulating factor 2 receptor subunit alpha): PMID 23441479, 23441479, 20881240, 21362151, 20933519
- CST3 (cystatin C): PMID 23980348, 23006043, 23799145, 21893558, 23560762
- CXXC1 (CXXC finger protein 1): PMID 24281041, 23469072, 23985702, 21407130, 22314223
- CYBB (cytochrome b-245 beta chain): PMID 21047952, 21084672, 24093454, 20884632, 20136508, 20053956
- CYGB (cytoglobin): PMID 23844998, 24800477, 24620810, 20668444, 20636879, 21170698
- CYP2C8 (cytochrome P450 family 2 subfamily C member 8): PMID 22735459, 21841812, 23767102, 23844998, 23171336, 24800477
- DDR2 (discoidin domain receptor tyrosine kinase 2): PMID 23977975, 21091806, 19887846, 20852045, 21712088, 20927043
- DECR1 (2,4-dienoyl-CoA reductase 1): PMID 20016382, 19846752, 21940665, 24385982, 22580236, 20884632
- DES (desmin): PMID 21457437, 24781258, 20954132, 23799145, 23528357
- DIANPH: PMID 20830509, 21228113, 22218118, 23545707, 21694934, 22664227
- EDN1 (endothelin 1): PMID 23387072, 23387072, 20150004, 21949113, 20558836, 20558836
- EGFR (epidermal growth factor receptor): PMID 22095985, 22720029, 22720029, 21712088, 22723444
- EPHB2 (EPH receptor B2): PMID 20026366, 21937042, 19797979, 24586922, 19887846, 22648547
- F3 (coagulation factor III, tissue factor): PMID 25023539, 20337854, 24572913, 22188725, 20364602
- FBN1 (fibrillin 1): PMID 23121584, 23930893, 20964113, 22783312, 20871099, 21911808
- FN1 (fibronectin 1): PMID 20112290, 22455126, 22135152, 22302208, 25101263, 22312703
- GCH1 (GTP cyclohydrolase 1): PMID 21907185, 23608099, 24036592, 24630519, 20370487, 20933519
- GJA1 (gap junction protein alpha 1): PMID 23007463, 23007463, 24255653, 20479953, 21553032, 21553032
- GJA5 (gap junction protein alpha 5): PMID 23292716, 23292716, 20479953, 20479953, 19879274
- GP6 (glycoprotein VI platelet): PMID 20158191, 24971515, 24971515, 22549450, 21474824, 22642771
- GPX1 (glutathione peroxidase 1): PMID 21311136, 20660022, 20807796, 21660462, 23658831
- HAVCR1 (hepatitis A virus cellular receptor 1): PMID 21270761, 21822010, 23469072, 24093454, 23985702
- HBB (hemoglobin subunit beta): PMID 21649528, 23300289, 23490288, 23028213, 22427308
- HLP (hyperkeratosis lenticularis perstans): PMID 20636879, 24380237, 21709429, 24389476, 22550277, 24218006
- HSD17B4 (hydroxysteroid 17-beta dehydrogenase 4): PMID 20234783, 24875194, 22410249, 22035131, 23098346, 20589977
- ICAM1 (intercellular adhesion molecule 1): PMID 21705470, 22387854, 24333630, 21125406, 20621034, 22822941
- IFT46 (intraflagellar transport 46): PMID 23811449, 23901805, 22613986, 22613986, 21900942, 22126455
- IGFBP1 (insulin like growth factor binding protein 1): PMID 22457179, 21562229, 22075750, 22994044, 22994044, 23799145
- IL6 (interleukin 6): PMID 23846262, 21109230, 21109230, 24058756, 24058756, 19748527
- INS (insulin): PMID 21629799, 24143270, 20118013, 21896931, 21263116, 20634296
- ISYNA1 (inositol-3-phosphate synthase 1): PMID 20299462, 22378773, 23091284, 23091284, 23091284, 24279649
- ITLN1 (intelectin 1): PMID 21187267, 24120080, 24012905, 23573917, 21134900
- JAK2 (Janus kinase 2): PMID 21472252, 24058756, 21586339, 19748527, 20848345, 22613986
- KCTD11 (potassium channel tetramerization domain containing 11): PMID 25046440, 21609620, 21997900, 19879325, 23516464, 24968134
- KNG1 (kininogen 1): PMID 20473401, 21115072, 21624097, 22582215, 23661707, 24520397
- LEP (leptin): PMID 24592306, 24474950, 23800977, 22610169, 23528357, 24517411
- MAOB (monoamine oxidase B): PMID 22679730, 23612197, 23612197, 22123499, 22123499, 24012905
- MAPK3 (mitogen-activated protein kinase 3): PMID 21788072, 22399333, 20100902, 20026366, 21109230, 21109230
- MMP2 (matrix metallopeptidase 2): PMID 22550139, 23841477, 21276043, 20683769, 20683769, 21762203
- MMP9 (matrix metallopeptidase 9): PMID 21276043, 21952436, 20884632, 23006043, 23006043, 22286690
- MPO (myeloperoxidase): PMID 24420847, 19525099, 20807796, 23835112, 21061449
- MXD3 (MAX dimerization protein 3): PMID 23975133, 22312703, 20226149, 22479508, 23532685, 22875344
- NFKB2 (nuclear factor kappa B subunit 2): PMID 23337518, 19955845, 21679694, 19935077, 20422739, 23877628
- NLRP1 (NLR family pyrin domain containing 1): PMID 21325823, 20852045, 20538278, 21175036, 23349663
- NONO (non-POU domain containing octamer binding): PMID 22624009, 22739536, 23830406, 20089896, 23981717, 24304512
- NOX4 (NADPH oxidase 4): PMID 20016382, 20053956, 23516464, 19812300, 23761196
- NPHS2 (NPHS2 stomatin family member, podocin): PMID 20470301, 23799145, 24454919, 21171529, 21171529
- NR3C2 (nuclear receptor subfamily 3 group C member 2): PMID 22479265, 23279762, 24066305, 22081704, 22205191, 20470301
- PI3 (peptidase inhibitor 3): PMID 21093554, 19795392, 20004542, 22770781, 23625292, 23516464
- PLXNA3 (plexin A3): PMID 24255896, 24622263, 25020476, 25020521, 22286690, 23678261
- PNPLA3 (patatin like domain 3, 1-acylglycerol-3-phosphate O-acyltransferase): PMID 21142812, 22902874, 21796128, 24474950, 22008920, 21900942
- POLD4 (DNA polymerase delta 4, accessory subunit): PMID 21811066, 23617620, 22874619, 20692267, 22095985, 24609215
- PPARG (peroxisome proliferator activated receptor gamma): PMID 19771429, 24886542, 23073892, 20498620, 20498620, 24112447
- PPIG (peptidylprolyl isomerase G): PMID 21666702, 19715737, 24389476, 24218006, 21870106
- PRDX2 (peroxiredoxin 2): PMID 22218590, 23554507, 21963491, 21663700, 21613610, 24008754
- PRRT2 (proline rich transmembrane protein 2): PMID 22218590, 24435976, 21325494, 21697807, 20089896, 24983243
- PTGS1 (prostaglandin-endoperoxide synthase 1): PMID 22195025, 24223202, 24223202, 20304070, 20304070, 21856926
- PTK2B (protein tyrosine kinase 2 beta): PMID 20299462, 21153603, 21153603, 21926342, 21926342, 20823693
- RAPGEF5 (Rap guanine nucleotide exchange factor 5): PMID 24281047, 22573200, 23169362, 22461177, 20569998, 23929924
- RHO (rhodopsin): PMID 20519377, 20142543, 20051910, 21345987, 21609620, 23830910
- RNASEH2A (ribonuclease H2 subunit A): PMID 21708906, 22399333, 24303120, 24303120, 19887846, 23500546
- ROCK1 (Rho associated coiled-coil containing protein kinase 1): PMID 21561700, 20189193, 20964113, 24775498, 23123644, 20067609
- ROS1 (ROS proto-oncogene 1, receptor tyrosine kinase): PMID 24333630, 21161354, 22217266, 22684654, 23516464, 21059353
- SERPINB2 (serpin family B member 2): PMID 19825910, 19825910, 22698430, 24572913, 24572913, 21796128
- SGSM3 (small G protein signaling modulator 3): PMID 20122904, 20692267, 24740791, 21697807, 23095236, 24760983
- SHBG (sex hormone binding globulin): PMID 24875194, 23838656, 22410249, 22573119, 23098346, 21346625
- SLC22A12 (solute carrier family 22 member 12): PMID 21958001, 20486468, 20486468, 23865441, 20736511, 20075570
- SLC7A1 (solute carrier family 7 member 1): PMID 20308921, 20818072, 22647636, 21311136, 21393360, 20660022
- SMAD2 (SMAD family member 2): PMID 22522482, 22550139, 23780535, 23430495, 22312703, 22020089
- SOD1 (superoxide dismutase 1): PMID 21803946, 24807206, 22613781, 22835814, 20364602
- STAT3 (signal transducer and activator of transcription 3): PMID 21472252, 24058756, 24912579, 24912579, 21586339, 19748527
- TAOK1 (TAO kinase 1): PMID 22302208, 19955845, 24303120, 20202224, 23877628, 23034941
- TLR4 (toll like receptor 4): PMID 23301938, 22381760, 22381760, 21822148, 21822148, 20202224
- TNF (tumor necrosis factor): PMID 22223068, 22223068, 21457437, 21624097, 21679694, 22008920
- TP53 (tumor protein p53): PMID 21468560, 22561451, 22000973, 22217266, 20118823, 23702662
- VDR (vitamin D receptor): PMID 22647636, 22763121, 20378820, 23467424, 24196349
- VEGFA (vascular endothelial growth factor A): PMID 20694779, 24717824, 22645419, 23561060, 21602736, 21613782
